Organism: Homo sapiens
Source: Harmonizome dataset HMDB Metabolites of Enzymes
Set type: metabolite
Association: protein-metabolite associations by manual literature curation
Measurement: association by literature curation

Genes (34):
- DGAT2 (diacylglycerol O-acyltransferase 2)
- LPL (lipoprotein lipase)
- APOB (apolipoprotein B)
- CPT1B (carnitine palmitoyltransferase 1B)
- DGAT1 (diacylglycerol O-acyltransferase 1)
- CEL (carboxyl ester lipase)
- APOA5 (apolipoprotein A5)
- MOGAT1 (monoacylglycerol O-acyltransferase 1)
- P4HB (prolyl 4-hydroxylase subunit beta)
- PLB1 (phospholipase B1)
- LIPA (lipase A, lysosomal acid type)
- CPT1A (carnitine palmitoyltransferase 1A)
- PNPLA3 (patatin like domain 3, 1-acylglycerol-3-phosphate O-acyltransferase)
- APOC3 (apolipoprotein C3)
- PNLIP (pancreatic lipase)
- APOE (apolipoprotein E)
- MOGAT2 (monoacylglycerol O-acyltransferase 2)
- CPT2 (carnitine palmitoyltransferase 2)
- APOA1 (apolipoprotein A1)
- LIPG (lipase G, endothelial type)
- LIPC (lipase C, hepatic type)
- MGLL (monoglyceride lipase)
- LIPF (lipase F, gastric type)
- APOA4 (apolipoprotein A4)
- MTTP (microsomal triglyceride transfer protein)
- PNPLA4 (patatin like domain 4, phospholipase and triacylglycerol lipase)
- PNLIPRP1 (pancreatic lipase related protein 1)
- MOGAT3 (monoacylglycerol O-acyltransferase 3)
- CD36 (CD36 molecule (CD36 blood group))
- CETP (cholesteryl ester transfer protein)
- CES1 (carboxylesterase 1)
- PNLIPRP2 (pancreatic lipase related protein 2 (gene/pseudogene))
- SLC27A1 (solute carrier family 27 member 1)
- LIPE (lipase E, hormone sensitive type)

Gene set: TG(22:1(13Z)/22:4(7Z,10Z,13Z,16Z)/20:2n6)
Link: http://www.hmdb.ca/metabolites/HMDB51769
